Genome Browser PWMs
Organism: Homo sapiens
Source: Enrichr
Each entry lists genes with a predicted binding motif of a transcription factor near the promoter.

ATF2, SLC6A7, MEIS2, LIMK2, POU3F3, SPRYD3 (V$SEF1 C)
